Organism: Mus musculus
Source: miEAA, miRBase Chromosomes mature

microRNAs (88):
- mmu-miR-101a-3p
- mmu-miR-101a-5p
- mmu-miR-12196-3p
- mmu-miR-12196-5p
- mmu-miR-1958
- mmu-miR-200a-3p
- mmu-miR-200a-5p
- mmu-miR-200b-3p
- mmu-miR-200b-5p
- mmu-miR-207
- mmu-miR-2139
- mmu-miR-3094-3p
- mmu-miR-3094-5p
- mmu-miR-3095-3p
- mmu-miR-3095-5p
- mmu-miR-30c-1-3p
- mmu-miR-30c-5p
- mmu-miR-30e-3p
- mmu-miR-30e-5p
- mmu-miR-30f
- mmu-miR-31-3p
- mmu-miR-31-5p
- mmu-miR-32-3p
- mmu-miR-32-5p
- mmu-miR-3471
- mmu-miR-34a-3p
- mmu-miR-34a-5p
- mmu-miR-429-3p
- mmu-miR-429-5p
- mmu-miR-455-3p
- mmu-miR-455-5p
- mmu-miR-491-3p
- mmu-miR-491-5p
- mmu-miR-5106
- mmu-miR-5120
- mmu-miR-5122
- mmu-miR-5123
- mmu-miR-5616-3p
- mmu-miR-5616-5p
- mmu-miR-6397
- mmu-miR-6398
- mmu-miR-6399
- mmu-miR-6400
- mmu-miR-6402
- mmu-miR-6403
- mmu-miR-684
- mmu-miR-692
- mmu-miR-697
- mmu-miR-698-3p
- mmu-miR-698-5p
- mmu-miR-700-3p
- mmu-miR-700-5p
- mmu-miR-7015-3p
- mmu-miR-7015-5p
- mmu-miR-7016-3p
- mmu-miR-7016-5p
- mmu-miR-7017-3p
- mmu-miR-7017-5p
- mmu-miR-7018-3p
- mmu-miR-7018-5p
- mmu-miR-7019-3p
- mmu-miR-7019-5p
- mmu-miR-7020-3p
- mmu-miR-7020-5p
- mmu-miR-7021-3p
- mmu-miR-7021-5p
- mmu-miR-7022-3p
- mmu-miR-7022-5p
- mmu-miR-7023-3p
- mmu-miR-7023-5p
- mmu-miR-7119-3p
- mmu-miR-7119-5p
- mmu-miR-7226-3p
- mmu-miR-7226-5p
- mmu-miR-7227-3p
- mmu-miR-7227-5p
- mmu-miR-761
- mmu-miR-7658-3p
- mmu-miR-7658-5p
- mmu-miR-8118
- mmu-miR-8119
- mmu-miR-872-3p
- mmu-miR-872-5p
- mmu-miR-873a-3p
- mmu-miR-873a-5p
- mmu-miR-873b
- mmu-miR-876-3p
- mmu-miR-876-5p

microRNA set: Chromosome 4
